Disease: autosomal dominant intellectual developmental disorder 33
Species: Xenopus laevis
Database: Alliance of Genome Resources disease annotations
Description: An autosomal dominant intellectual developmental disorder that has material basis in an autosomal dominant mutation of the DPP6 gene on chromosome 7q36.2.
Identifier: DOID:0070063
Synonyms: autosomal dominant intellectual disability 33; autosomal dominant mental retardation 33; autosomal dominant non-syndromic intellectual disability 33; MRD33
Parent terms: is a autosomal dominant intellectual developmental disorder
Evidence codes: IEA electronic annotation

Associated genes (2):
- dpp6.S (dipeptidyl-peptidase 6 S homeolog): implicated via orthology, IEA based on DPP6 (Hsa)
- dpp6.L (dipeptidyl-peptidase 6 L homeolog): implicated via orthology, IEA based on DPP6 (Hsa)
